Organism: Xenopus laevis
Source: Gene Ontology annotations
Aspect: biological process
Evidence codes: ISS sequence or structural similarity

Genes annotated directly (1):
- lmbrd1.L (LMBR1 domain containing 1 L homeolog): acts upstream of or within, ISS

GO term: insulin receptor internalization
A receptor-mediated endocytosis process that results in the movement of an insulin receptor from the plasma membrane to the inside of the cell.
Identifier: GO:0038016
Parent terms: is a receptor internalization
